Gene set: polysome
Species: Homo sapiens
Database: Harmonizome dataset COMPARTMENTS Curated Protein Localization Evidence Scores
Description: A multiribosomal structure representing a linear array of ribosomes held together by messenger RNA. They represent the active complexes in cellular protein synthesis and are able to incorporate amino acids into polypeptides both in vivo and in vitro. (Gene Ontology, GO_0005844)
Set type: cellular component
Association: protein-cellular component associations by integrating evidence from manual literature curation
Measurement: association by literature curation

Genes (28):
- DIS3L2 (DIS3 like 3'-5' exoribonuclease 2)
- AGO2 (argonaute RISC catalytic component 2)
- AGO1 (argonaute RISC component 1)
- EPM2A (EPM2A glucan phosphatase, laforin)
- DRG1 (developmentally regulated GTP binding protein 1)
- RPS4Y1 (ribosomal protein S4 Y-linked 1)
- ABCF1 (ATP binding cassette subfamily F member 1)
- ATXN2 (ataxin 2)
- RPS4X (ribosomal protein S4 X-linked)
- LARP4B (La ribonucleoprotein 4B)
- PSMA6 (proteasome 20S subunit alpha 6)
- EIF2S1 (eukaryotic translation initiation factor 2 subunit alpha)
- PSMA1 (proteasome 20S subunit alpha 1)
- NUFIP2 (nuclear FMR1 interacting protein 2)
- NR0B1 (nuclear receptor subfamily 0 group B member 1)
- RPL7A (ribosomal protein L7a)
- FXR1 (FMR1 autosomal homolog 1)
- CALR (calreticulin)
- PIWIL1 (piwi like RNA-mediated gene silencing 1)
- PIWIL2 (piwi like RNA-mediated gene silencing 2)
- RPS6 (ribosomal protein S6)
- EEF2 (eukaryotic translation elongation factor 2)
- MSI1 (musashi RNA binding protein 1)
- MSI2 (musashi RNA binding protein 2)
- DAZL (deleted in azoospermia like)
- YBX2 (Y-box binding protein 2)
- YBX3 (Y-box binding protein 3)
- RPL10L (ribosomal protein L10 like)
